GO term: oxidoreductase activity, acting on CH-OH group of donors
Species: Bos taurus
Database: Gene Ontology annotations
Description: Catalysis of an oxidation-reduction (redox) reaction in which a CH-OH group act as a hydrogen or electron donor and reduces a hydrogen or electron acceptor.
Identifier: GO:0016614
Parent terms: is a oxidoreductase activity
Child terms with annotated genes: glucose dehydrogenase activity (2); lactate dehydrogenase activity (7); choline dehydrogenase activity (1); malate dehydrogenase activity (9); oxidoreductase activity, acting on the CH-OH group of donors, NAD or NADP as acceptor (112); oxidoreductase activity, acting on the CH-OH group of donors, oxygen as acceptor (4); oxidoreductase activity, acting on the CH-OH group of donors, quinone or similar compound as acceptor (4); hexitol dehydrogenase activity (1); (2R)-oxo-acid reductase activity (1); (S)-2-hydroxyglutarate dehydrogenase activity (2); hydroxyacid-oxoacid transhydrogenase activity (1); (R)-2-hydroxyglutarate dehydrogenase activity (2); leukotriene B4 12-hydroxy dehydrogenase activity (1)
Aspect: molecular function
Evidence codes: IEA electronic annotation

Genes annotated directly: enables, IEA (7):
G6PD, CHDH, HSD17B12, SPSB1, L2HGDH, LOC508455, HSD17B3

Further genes annotated to more specific terms (116):
- ALDH3A2 (aldehyde dehydrogenase 3 family member A2)
- BDH2 (3-hydroxybutyrate dehydrogenase 2)
- ADH1C (alcohol dehydrogenase 1C (class I), gamma polypeptide)
- CBR2 (carbonyl reductase 2)
- NSDHL (NAD(P) dependent steroid dehydrogenase-like)
- MGC127133 (20-beta-hydroxysteroid dehydrogenase-like)
- LDHA (lactate dehydrogenase A)
- ADH5 (alcohol dehydrogenase 5 (class III), chi polypeptide)
- AKR1C4 (aldo-keto reductase family 1, member C4 (chlordecone reductase; 3-alpha hydroxysteroid dehydrogenase, type I; dihydrodiol dehydrogenase 4))
- LDHB (lactate dehydrogenase B)
- CBR4 (carbonyl reductase 4)
- RDH12 (retinol dehydrogenase 12)
- LOC132342107 (dihydrodiol dehydrogenase 3-like)
- AKR1B10 (aldo-keto reductase family 1 member B10)
- IMPDH2 (inosine monophosphate dehydrogenase 2)
- DHRS7C (dehydrogenase/reductase 7C)
- HMGCR (3-hydroxy-3-methylglutaryl-CoA reductase)
- CBR3 (carbonyl reductase 3)
- RDH5 (retinol dehydrogenase 5)
- SDR42E2 (short chain dehydrogenase/reductase family 42E, member 2)
- IDH3A (isocitrate dehydrogenase (NAD(+)) 3 catalytic subunit alpha)
- HSD17B13 (hydroxysteroid 17-beta dehydrogenase 13)
- DHRS7 (dehydrogenase/reductase 7)
- DHRS9 (dehydrogenase/reductase 9)
- LDHD (lactate dehydrogenase D)
- PRXL2B (peroxiredoxin like 2B)
- UGDH (UDP-glucose 6-dehydrogenase)
- IMPDH1 (inosine monophosphate dehydrogenase 1)
- MDH1B (malate dehydrogenase 1B)
- KDSR (3-ketodihydrosphingosine reductase)
- CBR1 (carbonyl reductase 1)
- LDHC (lactate dehydrogenase C)
- MDH1 (malate dehydrogenase 1)
- BDH1 (3-hydroxybutyrate dehydrogenase 1)
- SDHA (succinate dehydrogenase complex flavoprotein subunit A)
- GRHPR (glyoxylate and hydroxypyruvate reductase)
- ADHFE1 (alcohol dehydrogenase iron containing 1)
- KCNAB1 (potassium voltage-gated channel subfamily A regulatory beta subunit 1)
- SORD (sorbitol dehydrogenase)
- ADH4 (alcohol dehydrogenase 4 (class II), pi polypeptide)
- RDH11 (retinol dehydrogenase 11)
- ADH6 (alcohol dehydrogenase 6 (class V))
- DHRS11 (dehydrogenase/reductase 11)
- HSD3B7 (hydroxy-delta-5-steroid dehydrogenase, 3 beta- and steroid delta-isomerase 7)
- SPR (sepiapterin reductase)
- 20ALPHA-HSD (placental and ovary 20alpha hydroxysteroid dehydrogenase protein)
- HSD17B14 (hydroxysteroid 17-beta dehydrogenase 14)
- RDH10 (retinol dehydrogenase 10)
- SDR16C5 (short chain dehydrogenase/reductase family 16C member 5)
- HSD17B10 (hydroxysteroid 17-beta dehydrogenase 10)
- DCXR (dicarbonyl and L-xylulose reductase)
- KCNAB2 (potassium voltage-gated channel subfamily A regulatory beta subunit 2)
- DHRS4 (dehydrogenase/reductase 4)
- LOC515578 (uncharacterized LOC515578)
- DHRS7B (dehydrogenase/reductase 7B)
- UEVLD (UEV and lactate/malate dehyrogenase domains)
- LDHAL6B (lactate dehydrogenase A like 6B)
- HSD17B7 (hydroxysteroid 17-beta dehydrogenase 7)
- IDH3B (isocitrate dehydrogenase (NAD(+)) 3 non-catalytic subunit beta)
- HSD3B1 (hydroxy-delta-5-steroid dehydrogenase, 3 beta- and steroid delta-isomerase 1)
- CTBP2 (C-terminal binding protein 2)
- HSD17B11 (hydroxysteroid 17-beta dehydrogenase 11)
- RDH8 (retinol dehydrogenase 8)
- AKR1D1 (aldo-keto reductase family 1 member D1)
- ME1 (malic enzyme 1)
- HPGD (15-hydroxyprostaglandin dehydrogenase)
- ME3 (malic enzyme 3)
- ME2 (malic enzyme 2)
- GULO (gulonolactone (L-) oxidase)
- DHRS3 (dehydrogenase/reductase 3)
- CRYL1 (crystallin lambda 1)
- ADH7 (alcohol dehydrogenase 7 (class IV), mu or sigma polypeptide)
- CTBP1 (C-terminal binding protein 1)
- HAO2 (hydroxyacid oxidase 2)
- MDH2 (malate dehydrogenase 2)
- DHDH (dihydrodiol dehydrogenase)
- AKR1B1 (aldo-keto reductase family 1, member B1 (aldose reductase))
- HSD11B2 (hydroxysteroid 11-beta dehydrogenase 2)
- HSD11B1 (hydroxysteroid 11-beta dehydrogenase 1)
- IDH2 (isocitrate dehydrogenase (NADP(+)) 2)
- RDH14 (retinol dehydrogenase 14)
- GPD2 (glycerol-3-phosphate dehydrogenase 2)
- HSD11B1L (hydroxysteroid 11-beta dehydrogenase 1 like)
- HSD17B6 (hydroxysteroid 17-beta dehydrogenase 6)
- HIBADH (3-hydroxyisobutyrate dehydrogenase)
- HADHA (hydroxyacyl-CoA dehydrogenase trifunctional multienzyme complex subunit alpha)
- SDR42E1 (short chain dehydrogenase/reductase family 42E, member 1)
- GPD1 (glycerol-3-phosphate dehydrogenase 1)
- A0A3Q1LY19
- TDH (L-threonine dehydrogenase)
- SDR16C6 (short chain dehydrogenase/reductase family 16C member 6)
- RDH13 (retinol dehydrogenase 13)
- SDHB (succinate dehydrogenase complex iron sulfur subunit B)
- GFUS (GDP-L-fucose synthase)
- A0A3Q1M4R3
- AKR1C3
- HSD17B4 (hydroxysteroid 17-beta dehydrogenase 4)
- PGD (phosphogluconate dehydrogenase)
- LOC506594 (prostaglandin F synthase 1-like)
- HSD17B8 (hydroxysteroid 17-beta dehydrogenase 8)
- HSD17B1 (hydroxysteroid 17-beta dehydrogenase 1)
- A0A3Q1LS03
- IDH1 (isocitrate dehydrogenase (NADP(+)) 1)
- PTGR1 (prostaglandin reductase 1)
- AKR1A1 (aldo-keto reductase family 1 member A1)
- EHHADH (enoyl-CoA hydratase and 3-hydroxyacyl CoA dehydrogenase)
- HAO1 (hydroxyacid oxidase 1)
- FASN (fatty acid synthase)
- PHGDH (phosphoglycerate dehydrogenase)
- A0A3Q1NIN1
- AKR1E2 (aldo-keto reductase family 1 member E2)
- IDH3G (isocitrate dehydrogenase (NAD(+)) 3 non-catalytic subunit gamma)
- D2HGDH (D-2-hydroxyglutarate dehydrogenase)
- HADH (hydroxyacyl-CoA dehydrogenase)
- SDR9C7 (short chain dehydrogenase/reductase family 9C member 7)
- RDH16 (retinol dehydrogenase 16 (all-trans))
